# GOBP_MICROTUBULE_POLYMERIZATION

Organism: Mus musculus
Source: MSigDB 2026.2.Mm, GO biological process

microtubule polymerization

Members (112):
Trpv4 Cep192 Ska1 Nde1 Nav3 Gba2 Ckap5 Gorasp2 Stmn2 Tpgs1 Git1 Diaph3 Hdgfl3 Nedd1 Tpx2 Hspa1a Ndel1 Cnp Fbxo5 Pcnt Ttll1 Slain1 Cstpp1 Tubg2 Stmn1
Dyrk1a Map7d3 Wdr72 Tubg1 Tubgcp4 Tubgcp3 Csnk1d Tppp3 Cdk1 Ckap2 Abl1 Dctn1 Camsap1 Tuba1a Apc Inpp5j Camsap3 Capzb Tubgcp6 Kif21a Rac1 Fkbp4 Mapre1 Ssna1 Tubb1
Tppp Snca Cav1 Pde4dip Numa1 Cdkn1b Map2 Togaram1 Ankrd53 Fes Ccdc57 Mapk8 Camsap2 Clasp2 Cdk5rap2 Slain2 Hspa1b Rps3 Clip1 Tubgcp5 Slc39a12 Tubgcp2 Cav3 Mzt1 Ccdc66
Eml2 Lrrc49 Sgk1 Tbcd Map4 Tubb4a Gda Ppp2cb Psrc1 Cpap Prune1 Arhgef7 Drg1 Fgf13 Gulp1 Mark4 Haus2 Tpgs2 Tppp2 Clasp1 Golga2 Cdh5 Cfap100 Map1b Mapt
Zfp207 Rp1 Arl2 Met Nme7 Clip3 Mecp2 Akap9 Mapre3 Slc39a13 Pak1 Nin

Exact source: GO:0046785
